primary open angle glaucoma
Danio rerio, Alliance of Genome Resources disease annotations

An open-angle glaucoma that is characterized by the absence of any apparent obstruction of aqueous outflow through the trabecular meshwork with gonioscopy, but often with elevated intraocular pressure.

Identifier: DOID:1070
Synonyms: chronic simple glaucoma; POAG
Parent terms: is a open-angle glaucoma
Child terms with annotated genes: juvenile glaucoma (3)
Evidence codes: IEA electronic annotation

Associated genes (48):
- hbl4 (hexose-binding lectin 4): marker via orthology, IEA based on MBL2 (Hsa)
- cdkn1a (cyclin dependent kinase inhibitor 1A): implicated via orthology, IEA based on CDKN1A (Hsa)
- adipoqa (adiponectin, C1Q and collagen domain containing, a): implicated via orthology, IEA based on ADIPOQ (Hsa)
- thbs1a (thrombospondin 1a): implicated via orthology, IEA based on THBS1 (Hsa)
- gstt1a (glutathione S-transferase theta 1a): implicated via orthology, IEA based on GSTT1 (Hsa)
- wdr36 (WD repeat domain 36): implicated via orthology, IEA based on WDR36 (Hsa)
- tnfb (tumor necrosis factor b (TNF superfamily, member 2)): implicated via orthology, IEA based on TNF (Hsa)
- cav2 (caveolin 2): implicated via orthology, IEA based on CAV2 (Hsa)
- gstm.1 (glutathione S-transferase mu, tandem duplicate 1): implicated via orthology, IEA based on GSTM1 (Hsa)
- adrb2a (adrenoceptor beta 2, surface a): implicated via orthology, IEA based on ADRB2 (Hsa)
- cav1 (caveolin 1): implicated via orthology, IEA based on CAV1 (Hsa)
- glula (glutamate-ammonia ligase (glutamine synthase) a): marker via orthology, IEA based on GLUL (Hsa)
- esr2b (estrogen receptor 2b): implicated via orthology, IEA based on ESR2 (Hsa)
- apoea (apolipoprotein Ea): implicated via orthology, IEA based on APOE (Hsa)
- apoeb (apolipoprotein Eb): implicated via orthology, IEA based on APOE (Hsa)
- gucy1a1 (guanylate cyclase 1 soluble subunit alpha 1): implicated via orthology, IEA based on Gucy1a1 (Mmu)
- lamb2 (laminin subunit beta 2): implicated via orthology, IEA based on LAMB2 (Hsa)
- esr2a (estrogen receptor 2a): implicated via orthology, IEA based on ESR2 (Hsa)
- edn1 (endothelin 1): marker via orthology, IEA based on EDN1 (Hsa)
- mbl2 (mannose binding lectin 2): marker via orthology, IEA based on MBL2 (Hsa)
- gstt1b (glutathione S-transferase theta 1b): implicated via orthology, IEA based on GSTT1 (Hsa)
- opa1 (OPA1 mitochondrial dynamin like GTPase): implicated via orthology, IEA based on OPA1 (Hsa)
- thbs1b (thrombospondin 1b): implicated via orthology, IEA based on THBS1 (Hsa)
- col6a3 (collagen, type VI, alpha 3): implicated via orthology, IEA based on COL6A3 (Hsa)
- glulb (glutamate-ammonia ligase (glutamine synthase) b): marker via orthology, IEA based on GLUL (Hsa)
- loxl1 (lysyl oxidase like 1): implicated via orthology, IEA based on LOXL1 (Hsa)
- hbl2 (hexose-binding lectin 2): marker via orthology, IEA based on MBL2 (Hsa)
- tnfa (tumor necrosis factor a (TNF superfamily, member 2)): implicated via orthology, IEA based on TNF (Hsa)
- hbl1 (hexose-binding lectin 1): marker via orthology, IEA based on MBL2 (Hsa)
- adrb2b (adrenoceptor beta 2, surface b): implicated via orthology, IEA based on ADRB2 (Hsa)
- pon1 (paraoxonase 1): implicated via orthology, IEA based on PON1 (Hsa)
- elnb (elastin b): marker via orthology, IEA based on ELN (Hsa)
- tp53 (tumor protein p53): implicated via orthology, IEA based on TP53 (Hsa)
- opcml (opioid binding protein/cell adhesion molecule-like): implicated via orthology, IEA based on NTM (Hsa)
- adipoqb (adiponectin, C1Q and collagen domain containing, b): implicated via orthology, IEA based on ADIPOQ (Hsa)
- bdnf (brain derived neurotrophic factor): marker via orthology, IEA based on BDNF (Hsa)
- ogg1 (8-oxoguanine DNA glycosylase): implicated via orthology, IEA based on OGG1 (Hsa)
- asb10 (ankyrin repeat and SOCS box containing 10): implicated via orthology, IEA based on ASB10 (Hsa)
- mmp9 (matrix metallopeptidase 9): implicated via orthology, IEA based on MMP9 (Hsa)
- tlr4ba (toll-like receptor 4b, duplicate a): implicated via orthology, IEA based on TLR4 (Hsa)
- elna (elastin a): marker via orthology, IEA based on ELN (Hsa)
- gstm.2 (glutathione S-transferase mu tandem duplicate 2): implicated via orthology, IEA based on GSTM1 (Hsa)
- sod2 (superoxide dismutase 2, mitochondrial): implicated via orthology, IEA based on SOD2 (Hsa)
- acvr1l (activin A receptor, type 1 like): implicated via orthology, IEA based on ACVR1 (Hsa)
- myoc (myocilin): implicated via orthology, IEA based on MYOC (Hsa)
- efemp1 (EGF-like fibulin extracellular matrix protein 1): implicated via orthology, IEA based on EFEMP1 (Hsa)
- cyp1b1 (cytochrome P450 family 1 subfamily B member 1): implicated via orthology, IEA based on CYP1B1 (Hsa)
- optn (optineurin): implicated via orthology, IEA based on OPTN (Hsa)

Further genes annotated to more specific terms (2):
pax6b, pax6a
